Disease: 3-methylcrotonyl-CoA carboxylase 1 deficiency
Species: Danio rerio
Database: Alliance of Genome Resources disease annotations
Description: A 3-Methylcrotonyl-CoA carboxylase deficiency that has material basis in homozygous or compound heterozygous mutation in the gene encoding the alpha subunit of 3-methylcrotonyl-CoA carboxylase on chromosome 3q27.
Identifier: DOID:0080579
Synonyms: 3 alpha methylcrotonylglycinuria 1; 3-Methylcrotonylglycinuria I; MCC1D; MCC1 deficiency; MCCD Type 1; methylcrotonoyl-CoA carboxylase 1 deficiency
Parent terms: is a 3-methylcrotonyl-CoA carboxylase deficiency
Evidence codes: IEA electronic annotation

Associated genes (1):
- mccc1 (methylcrotonyl-CoA carboxylase subunit): implicated via orthology, IEA based on MCCC1 (Hsa)
